acral peeling skin syndrome
Homo sapiens, GenCC gene-disease validity submissions

Identifier: MONDO:0012345

Genes (2):
- CSTA (cystatin A): supportive (autosomal recessive, Orphanet) PMID:26684698
- TGM5 (transglutaminase 5): strong (autosomal recessive, Genomics England PanelApp); strong (autosomal recessive, Labcorp Genetics (formerly Invitae)) PMID:16380904 PMID:20164844; supportive (autosomal recessive, Orphanet) PMID:9767297; strong (autosomal recessive, PanelApp Australia) PMID:16380904; 1 more
